microRNA set: Ehmt1
Species: Mus musculus
Database: miEAA, NPInter mature

microRNAs (13):
mmu-miR-139-3p, mmu-miR-17-3p, mmu-miR-1894-3p, mmu-miR-1966-5p, mmu-miR-20b-3p, mmu-miR-28a-3p, mmu-miR-34a-5p, mmu-miR-34b-3p, mmu-miR-34c-3p, mmu-miR-449a-5p, mmu-miR-449b, mmu-miR-449c-5p, mmu-miR-666-3p
